Organism: Homo sapiens
Source: Harmonizome dataset PFOCR Pathway Figure Associations 2023
Set type: pathway

Genes (14):
- IRF7 (interferon regulatory factor 7)
- CXCL10 (C-X-C motif chemokine ligand 10)
- GAPDH (glyceraldehyde-3-phosphate dehydrogenase)
- TRAF6 (TNF receptor associated factor 6)
- IRF3 (interferon regulatory factor 3)
- IFIT2 (interferon induced protein with tetratricopeptide repeats 2)
- TBK1 (TANK binding kinase 1)
- MYD88 (MYD88 innate immune signal transduction adaptor)
- TNF (tumor necrosis factor)
- SOCS3 (suppressor of cytokine signaling 3)
- IRAK1 (interleukin 1 receptor associated kinase 1)
- IRAK4 (interleukin 1 receptor associated kinase 4)
- MAL (mal, T cell differentiation protein (MAL blood group))
- TLR4 (toll like receptor 4)

Set: PMC2561291__F1
Signaling Flux Redistribution at Toll-Like Receptor Pathway Junctions (Pathway Figure Optical Character Recognition, )
Study: PMC2561291
Link: https://pfocr.wikipathways.org/figures/PMC2561291__F1.html
